GO term: metanephric mesenchymal cell proliferation involved in metanephros development
Species: Mus musculus
Database: Gene Ontology annotations
Description: The multiplication or reproduction of cells, resulting in the expansion of a metanephric mesenchymal cell population.
Identifier: GO:0072136
Parent terms: is a kidney mesenchymal cell proliferation; is a cell proliferation involved in metanephros development; part of metanephric mesenchyme development
Aspect: biological process
Evidence codes: IGI genetic interaction; IMP mutant phenotype; ISS sequence or structural similarity

Genes annotated directly (3):
- Shh (sonic hedgehog signaling molecule): involved in, IMP PMID:12399320
- Bmp7 (bone morphogenetic protein 7): involved in, IGI with Smad4 PMID:15342483
- Stat1 (signal transducer and activator of transcription 1): involved in, ISS
